microRNA set: GO0016881 acid amino acid ligase activity
Species: Homo sapiens
Database: miEAA, miRWalk GO mature

microRNAs (19):
- hsa-miR-455-3p
- hsa-miR-335-5p
- hsa-miR-26b-5p
- hsa-miR-92a-3p
- hsa-miR-324-3p
- hsa-miR-215-5p
- hsa-miR-196a-5p
- hsa-let-7a-5p
- hsa-miR-155-5p
- hsa-miR-16-5p
- hsa-miR-615-3p
- hsa-miR-192-5p
- hsa-let-7b-5p
- hsa-miR-186-5p
- hsa-miR-18a-5p
- hsa-miR-30c-5p
- hsa-let-7e-5p
- hsa-miR-193b-3p
- hsa-miR-125a-5p
